sensory perception of smell
Macaca mulatta, Gene Ontology annotations

The series of events required for an organism to receive an olfactory stimulus, convert it to a molecular signal, and recognize and characterize the signal. Olfaction involves the detection of chemical composition of an organism's ambient medium by chemoreceptors. This is a neurological process.

Identifier: GO:0007608
Synonyms: olfaction; scent perception; sense of smell; smell perception
Parent terms: is a sensory perception of chemical stimulus
Child terms with annotated genes: detection of chemical stimulus involved in sensory perception of smell (234)
Aspect: biological process
Evidence codes: IBA biological aspect of ancestor; IEA electronic annotation

Genes annotated directly (2):
- A0A5F7ZAB3: involved in, IBA; IEA
- SLC24A4 (solute carrier family 24 member 4): involved in, IBA; IEA

Genes annotated directly: involved in, IBA (52):
A0A5F7Z9C8 A0A5F7ZXW8 A0A5F8AKY3 A0A5F8ALS8 F6SJW8 F7FTR7 LOC100425929 LOC100426844 LOC100427103 LOC100429465 LOC100430927 LOC106992789 LOC106993236 LOC694505 LOC694543 LOC696485 LOC697706 LOC698781 LOC698909 LOC699289 LOC699564 LOC699926 LOC702145 LOC702940 LOC703304
LOC707322 LOC707611 LOC708663 LOC714875 LOC715342 LOC715628 LOC715976 LOC720269 NXNL2 OR10Q1 OR13A1 OR14J1 OR5AN1 OR5AP2 OR5D14 OR5F1 OR5I1 OR5K1 OR5L1 OR5M9 OR8B4 OR8B8 OR8G5 OR8H3 OR8I2
OR8K1 OR9I1

Genes annotated directly: involved in, IEA (5):
GFY, B2M, RIC8B, LOC100425888, UBR3

Further genes annotated to more specific terms (182):
A0A1D5Q289 A0A1D5Q4A5 A0A1D5QEI1 A0A1D5QVG6 A0A5F7ZG07 A0A5F7ZIE0 A0A5F7ZIF0 A0A5F7ZTW3 A0A5F8A3M1 A0A5F8A8T6 A0A5F8AEG2 F7GI60 LOC100423708 LOC100424541 LOC100425229 LOC100425791 LOC100426243 LOC100426495 LOC100428218 LOC100429300 LOC100429367 LOC100430416 LOC106992372 LOC106992648 LOC106993230
LOC106993357 LOC106993363 LOC106993371 LOC106995331 LOC106995347 LOC106995615 LOC106995866 LOC106997573 LOC106997720 LOC106997833 LOC106999319 LOC107000885 LOC114672145 LOC114672148 LOC114674081 LOC114674105 LOC114674167 LOC114677618 LOC114679271 LOC694380 LOC695014 LOC695187 LOC695321 LOC696462 LOC696703
LOC697422 LOC697549 LOC697921 LOC698499 LOC699060 LOC699905 LOC700277 LOC703727 LOC705325 LOC705521 LOC705681 LOC705993 LOC706213 LOC706331 LOC706439 LOC706443 LOC706668 LOC706880 LOC707004 LOC707644 LOC708042 LOC708317 LOC708343 LOC708440 LOC708692
LOC709025 LOC709157 LOC709256 LOC709264 LOC709324 LOC709401 LOC709651 LOC710167 LOC710506 LOC712235 LOC712843 LOC713108 LOC713323 LOC713474 LOC713982 LOC715023 LOC715199 LOC715627 LOC715653 LOC716444 LOC716482 LOC717274 LOC717598 LOC718423 LOC718437
LOC718452 LOC719071 LOC719179 LOC719279 LOC719896 LOC719903 LOC719922 LOC719948 LOC719964 LOC719970 LOC721403 LOC721435 LOC721445 LOC721914 LOC722007 LOC723064 OR10A4 OR10A6 OR10A7 OR10G7 OR10G9 OR10P1 OR12D2 OR12D3 OR13C8
OR1F1 OR1I1 OR1M1 OR1Q1 OR1S1 OR2A1 OR2A2 OR2A25 OR2AG2 OR2AT4 OR2B3 OR2D3 OR2F1 OR2H2 OR2J3 OR2W1 OR2Y1 OR4A47 OR4D11 OR4D2 OR4D5 OR4D6 OR4D9 OR4E2 OR4F15
OR4F6 OR4K1 OR4K13 OR4K17 OR4K2 OR4K5 OR4M1 OR4N2 OR4N4 OR4N5 OR4Q3 OR4S2 OR51A4 OR51B5 OR51E2 OR51G2 OR51M1 OR51S1 OR52I2 OR52M1 OR52N4 OR52W1 OR5V1 OR6C4 OR6M1
OR6N1 OR6X1 OR7C1 OR7C2 OR7D4 OR7E24 ZNF319
